Transcription factor: EVX1 (even-skipped homeobox 1)
Species: Homo sapiens
Database: ChEA3 tissue library, cervix
Content: genes co-expressed with the factor in samples of this tissue

Co-expressed genes (300):
NTF3, TRIM26BP, CDX1, ADH1A, H3-7, TSPEAR, ACSM5, RP11-119J18.1, RP11-301M17.1, DPYS, RP11-266K4.1, RP11-522B15.6, TRBV27, AC090958.5, RP11-211N8.3, RP13-228J13.10, ZNF705A, OR5BA1P, ACSM1, RP11-113C12.4, OR2A1, GLUD2, ANKRD62P1, RP11-100G15.10, PTP4A1P6,
DEFB109A, DEFB109D, RP11-73B2.6, UBE2Q2P6, OR7E101P, CYP2G1P, DLGAP2, ARSL, INHCAP, RP13-210D15.9, GLUD1P6, AC007875.2, UBE2Q2P11, GUCY2C, RP11-481L19.3, PPP1R2P2, TMEM238L, TDH, DEFB109B, IGKJ4, RP11-307N16.6, RP11-433C9.3, CLDN34, FXYD6-FXYD2, RP11-508N22.9,
RP1-131F15.2, ERLEC1P1, MYCN, CSPG4P5, PPP1R2P1, UGT2A3, RP11-303G3.6, MRPL42P4, GCSHP3, SHISA6, RP11-403I13.9, RP6-24A23.6, RP11-741G21.1, RP11-885B4.2, ACR, PLAC9, RP13-210D15.4, HMGN2P15, CTD-2547E10.6, RIMBP2, ZNF729, RP11-182J1.14, H3P4, GPAA1P1, CA3,
CTD-2285G11.1, CDR1, MGAM2, TRGV2, IGKJ1, NUS1P2, RFLNA, RP5-937E21.8, ACSM5P1, ZNF727, BMS1P21, MUC22, RP11-65B7.2, RP11-141C7.2, ADH1C, REG3A, PRSS51, LAMP5, GLUD1P2, AC096579.13, IQUB, PPP1R2B, AC055876.1, GPR79P, ANTXRLP1,
AC004381.8, FAM90A12, CADM3, AL365273.1, RAB44, FAM90A2P, SMIM10L2A, GXYLT1P4, LMOD1, AC023908.1, PRSS2, RSU1P3, PGBD4P3, SIGLEC6, UBE2Q2P16, IDSP1, RP11-15B24.3, IGKJ2, CFAP47, RP11-369J21.13, RP11-382B18.5, WEE2, AC005779.2, FAM187B2P, RP11-96C23.11,
LDC1P, ADAM20P1, CTD-2313N18.7, PGAM2, TRGV1, ACOT6, REP15, RP11-403I13.4, RP11-574E24.3, RP11-340E6.1, FXYD6, RP11-844P9.2, PKHD1L1, TEX26, GOLGA8M, RP11-481L19.2, OR5BT1P, SYT14P1, FAM3D, RP11-98L12.2, FXYD2, AC016582.2, RP11-206L10.8, XKR7, SFTA2,
RNF186, CEACAM20, RP11-553K23.2, OR52H2P, RP11-81A22.5, RP11-343C2.7, KRTDAP, MIPEPP3, OR52V1P, HMGN2P38, RP11-404P21.9, ADAMTS19, RP1-172N19.1, RP11-166N6.3, CILP, PFN1P4, TTC36, SPDYE18, PNOC, KRT1, KRT18P60, RP11-262H14.11, CCDC179, CYP4F24P, RP11-236F9.2,
MBL3P, MRPL35P3, OR5BK1P, SNX18P26, RP11-672F9.1, RP11-402G3.3, LINC02572, SPINK7, RP11-690I21.3, RP13-33H18.1, CTD-2104P17.1, CAPN3, PAH, PFN1P3, DES, RTL1, CYP4F25P, HMGN2P27, OR6F1, PFN1P8, CCDC196, CFAP99, SAA2-SAA4, NRXN1, DSG1,
BP-2171C21.2, RP11-402G3.5, CRHBP, LINC02881, AC131097.4, FMO2, SMIM10L2B, MTTP, CRNN, RP11-1223D19.1, SLC6A21P, ERICH6, ADAD2, PFN1P10, FIGNL2, RP11-23J9.7, AC130709.1, OR2A4, RP11-1036E20.7, AP002884.2, ASXL3, RPL23AP51, TBC1D26, LCE3D, ACSM4,
ENPP7P3, GS1-259H13.13, RP11-84A14.6, ABCB1, CLVS2, HCG22, STAB2, AC010547.9, TAS2R12P, THBS4, NKX6-2, RP11-505K9.4, AC144568.4, AKAP17BP, RP11-848P1.9, IGSF22, RPL13P6, PARP4P3, IFITM4P, PTCHD3P1, RP11-478C6.2, FAM238A, UGT2B7, SSPOP, RPS3AP34,
AC018735.1, RP11-123K3.4, SCGB2A2, OR5AH1P, HMGN2P35, SRD5A2, MUC3A, CD27, AC090954.5, FAM90A1, PFN1P6, UBE2L4, KIF28P, AC213203.1, GRIFIN, PDZK1P1, RP11-848G14.2, RP11-474N8.9, KCNK4, RP11-613H2.1, FAM86FP, DPPA2P4, MUCL3, SMURF2P1, RPSAP41,
AF011889.5, CTD-2666L21.1, AC108938.5, CH17-385C13.2, RP11-586K12.13, RP11-231C14.6, FGF14, IL21, RBBP4P2, TSSK1B, ANKFN1, KRT2, KCNJ10, RNY4P13, RPL13, TMC3, SIGLEC17P, MYBPC1, RP11-472I20.5, PRAC2, CH17-13I23.3, RP11-1223D19.2, KRTAP5-2, CTC-250P20.2, MS4A15
